Relations of Homo sapiens TRIM6 in MSigDB transcription factor motif sets, through Pathway Commons

TRIM6 has its expression controlled by MAZ.